Organism: Homo sapiens
Source: Harmonizome dataset HMDB Metabolites of Enzymes
Set type: metabolite
Association: protein-metabolite associations by manual literature curation
Measurement: association by literature curation

Genes (34):
APOA1, APOA4, APOA5, APOB, APOC3, APOE, CD36, CEL, CES1, CETP, CPT1A, CPT1B, CPT2, DGAT1, DGAT2, LIPA, LIPC, LIPE, LIPF, LIPG, LPL, MGLL, MOGAT1, MOGAT2, MOGAT3,
MTTP, P4HB, PLB1, PNLIP, PNLIPRP1, PNLIPRP2, PNPLA3, PNPLA4, SLC27A1

Set: TG(14:0/18:2(9Z,12Z)/20:5(5Z,8Z,11Z,14Z,17Z))
Link: http://www.hmdb.ca/metabolites/HMDB42537
